PMC2922045__F1
Homo sapiens, Harmonizome dataset PFOCR Pathway Figure Associations 2024

TLR AGONISTS: Are They Good Adjuvants? (Pathway Figure Optical Character Recognition, )

Study: PMC2922045
Link: https://pfocr.wikipathways.org/figures/PMC2922045__F1.html
Set type: pathway
Association: protein-pathway associations extracted from figures in published literature
Measurement: association by literature curation

Genes (19):
TLR4, TLR2, TLR9, IRAK1, IRF3, TLR6, TLR3, TLR1, TLR5, CD14, IRF7, MYD88, TRAF6, IRAK2, TBK1, TRAF3, TLR7, TIRAP, IRAK4
